Disease: Progressive Myoclonus Epilepsy 11
Species: Rattus norvegicus
Database: Rat Genome Database disease ontology annotations
Identifier: DOID:9003902
Synonyms: EPM11; progressive myoclonic epilepsy 11; SEMA6B-RELATED CONDITION
Parent terms: is a progressive myoclonus epilepsy
Evidence codes: ISO sequence orthology

Genes annotated directly (1):
- Sema6b (semaphorin 6B): ISO from OMIM; ISO from ClinVar PMID:25741868
